Organism: Rattus norvegicus
Source: Gene Ontology annotations
Aspect: biological process
Evidence codes: IBA biological aspect of ancestor; IDA direct assay; IEA electronic annotation; IEP expression pattern; IMP mutant phenotype; ISO sequence orthology; ISS sequence or structural similarity

Genes annotated directly (10):
- Gpr37 (G protein-coupled receptor 37): involved in, IEA; ISO
- Pak3 (p21 (RAC1) activated kinase 3): involved in, ISS; ISO
- Actl6b (actin-like 6B): involved in, ISS; ISO
- Ptn (pleiotrophin): involved in, IEA
- Dynlt1 (dynein light chain Tctex-type 1): involved in, IDA PMID:15992542
- Itpr1 (inositol 1,4,5-trisphosphate receptor, type 1): involved in, IEP PMID:19236309
- Map1b (microtubule-associated protein 1B): acts upstream of or within, ISO | involved in, IBA
- Scarf1 (scavenger receptor class F, member 1): acts upstream of or within, ISO | involved in, IBA
- Strn (striatin): involved in, IMP PMID:10413453
- App (amyloid beta precursor protein): acts upstream of or within, ISO | involved in, ISS

Genes annotated directly: involved in, ISO (9):
Mpdz, Trappc4, Cd3e, Flrt1, Tulp1, Prickle1, Fcgr2b, Lst1, Hdac2

Genes annotated directly: acts upstream of or within, ISO (34):
Bdnf Ppp1r9b Gpx4 Igsf9 Ss18l1 Ndp Dab1 Slc25a46 Cit Prkg1 Crk Baiap2 Caps2 Zfp212 Bcas2 Bbs1 Crkl Myo6 Pak1 Syngap1 Grin3a Tbc1d24 Reln Ghrl Chat
Ctnnb1 Nrp1 Map2 Rac1 Bbs4 Klhl1 Mecp2 Abi2 Fezf2

Genes annotated directly: involved in, IBA (5):
- Map1s (microtubule-associated protein 1S)
- Ntn3 (netrin 3)
- Ntn1 (netrin 1)
- Ntn5 (netrin 5)
- Map1a (microtubule-associated protein 1A)

Further genes annotated to more specific terms (101):
Cdk5, Srgap2, Lrp8, Slitrk5, Btbd3, Dock10, Hdac6, Cyth2, Shank1, Arf4, Rbfox2, Sdc2, Cacna1f, Dlg4, Arid1b, Cntnap2, Phactr1, Igf2bp1, Ctnnd2, Fmr1, Grip1, Pten, Cdc42, Dtnbp1, Bloc1s6,
Fyn, Gabrb3, Prex2, Lrp4, Uba6, Celsr2, Cc2d1a, Ephb1, Myo5b, Pak2, Ulk4, Iqsec1, Nck2, Rock2, Shank3, Wasl, Mapk8ip2, Afdn, Rere, Trak2, Map6, Dclk1, Slc9a6, Fmn1, Atg16l1,
Dipk1c, Abl2, Kidins220, Mef2a, Dvl1, Mink1, Elavl4, Septin7, Epha5, Slc32a1, Sult4a1, Tmem106b, Abi1, Matn2, Abitram, Klf7, Ctnna2, Picalm, Mapk8, Taok2, Git1, Tet1, Sema3a, Vldlr, Prmt3,
Pak4, Camk2a, Slc12a5, Atg7, Atp7a, Itgb1, Trak1, Spire1, Dcx, Ephb2, Cacna1a, Dip2a, Dact1, Farp1, Fas, Dock4, Hprt1, Dscam, Wnt7a, Slc11a2, Zfp365, Chrna7, Ephb3, Tpbg, Acsl4,
Dcdc2a

GO term: dendrite development
The process whose specific outcome is the progression of the dendrite over time, from its formation to the mature structure.
Identifier: GO:0016358
Parent terms: is a neuron projection development; is a anatomical structure development
Child terms with annotated genes: dendrite regeneration (3); dendrite morphogenesis (89); dendritic spine development (42); basal dendrite development (3); apical dendrite development (1)
